Heart Diseases [unspecific]
Homo sapiens, miEAA, HMDD precursor

microRNAs (18):
- hsa-mir-150
- hsa-mir-100
- hsa-mir-4508
- hsa-mir-34a
- hsa-mir-122
- hsa-mir-23a
- hsa-mir-744
- hsa-mir-184
- hsa-mir-4306
- hsa-mir-140
- hsa-mir-208a
- hsa-mir-24-2
- hsa-mir-30a
- hsa-mir-27a
- hsa-mir-342
- hsa-mir-320a
- hsa-mir-499a
- hsa-mir-21
